ZFR2
Homo sapiens, miEAA, miRTarBase mature

microRNAs (5):
hsa-miR-1911-3p, hsa-miR-197-3p, hsa-miR-3665, hsa-miR-4716-5p, hsa-miR-6886-5p
